Organism: Mus musculus
Source: miEAA, NPInter mature

microRNAs (11):
mmu-miR-15a-3p mmu-miR-15b-3p mmu-miR-16-1-3p mmu-miR-1907 mmu-miR-195a-5p mmu-miR-195b mmu-miR-322-3p mmu-miR-497a-5p mmu-miR-6342 mmu-miR-6353 mmu-miR-6419

microRNA set: Atp13a3
